ZNF395 (zinc finger protein 395)
Homo sapiens, TransmiR v3, ChIP-seq

Level 1: binding at a predicted promoter (41):
- hsa-mir-10398
- hsa-mir-11401
- hsa-mir-1179
- hsa-mir-12119
- hsa-mir-12136
- hsa-mir-144
- hsa-mir-3202-2
- hsa-mir-3679
- hsa-mir-3940
- hsa-mir-3978
- hsa-mir-422a
- hsa-mir-4508
- hsa-mir-451a
- hsa-mir-4522
- hsa-mir-4732
- hsa-mir-4746
- hsa-mir-4750
- hsa-mir-4773-2
- hsa-mir-4793
- hsa-mir-5087
- hsa-mir-548o
- hsa-mir-554
- hsa-mir-5584
- hsa-mir-564
- hsa-mir-570
- hsa-mir-607
- hsa-mir-6073
- hsa-mir-6132
- hsa-mir-626
- hsa-mir-6504
- hsa-mir-6505
- hsa-mir-6513
- hsa-mir-652
- hsa-mir-671
- hsa-mir-6741
- hsa-mir-6810
- hsa-mir-6859-1
- hsa-mir-7-2
- hsa-mir-7-3
- hsa-mir-7705
- hsa-mir-7854

Level 2: binding at a promoter supported by high-throughput data (84):
hsa-mir-3618 hsa-mir-21 hsa-mir-5587 hsa-mir-6889 hsa-mir-4485 hsa-mir-340 hsa-mir-6869 hsa-mir-6780b hsa-mir-130b hsa-mir-301b hsa-mir-5009 hsa-mir-3150a hsa-mir-1302-5 hsa-mir-4781 hsa-mir-6803 hsa-mir-4666a hsa-mir-647 hsa-mir-3654 hsa-mir-3652 hsa-mir-6508 hsa-mir-301a hsa-mir-185 hsa-mir-6831 hsa-mir-877 hsa-mir-942
hsa-mir-3176 hsa-mir-1914 hsa-mir-1254-1 hsa-mir-3680-1 hsa-mir-937 hsa-mir-6758 hsa-mir-5094 hsa-mir-4512 hsa-mir-4263 hsa-mir-3115 hsa-mir-6816 hsa-mir-4714 hsa-mir-6723 hsa-mir-6802 hsa-mir-6855 hsa-mir-5090 hsa-mir-1226 hsa-mir-30e hsa-mir-5697 hsa-mir-6846 hsa-mir-5585 hsa-mir-6892 hsa-mir-151a hsa-mir-6807 hsa-mir-591
hsa-mir-30c-1 hsa-mir-3691 hsa-mir-454 hsa-mir-1322 hsa-mir-6873 hsa-mir-590 hsa-mir-3680-2 hsa-mir-6834 hsa-mir-6070 hsa-mir-7108 hsa-mir-32 hsa-mir-4467 hsa-mir-6804 hsa-mir-4745 hsa-mir-6512 hsa-mir-943 hsa-mir-6806 hsa-mir-4651 hsa-mir-3138 hsa-mir-486-1 hsa-mir-6759 hsa-mir-1236 hsa-mir-4723 hsa-mir-1238 hsa-mir-6769a
hsa-mir-1306 hsa-mir-7111 hsa-mir-4738 hsa-mir-7161 hsa-mir-6882 hsa-mir-634 hsa-mir-6848 hsa-mir-4727 hsa-mir-5089
